PTK2B
Homo sapiens, miEAA, NPInter mature

microRNAs (11):
- hsa-miR-19a-3p
- hsa-miR-19b-1-5p
- hsa-miR-3150a-3p
- hsa-miR-3175
- hsa-miR-331-3p
- hsa-miR-4308
- hsa-miR-491-3p
- hsa-miR-517-5p
- hsa-miR-517c-3p
- hsa-miR-608
- hsa-miR-92a-2-5p
